positive regulation of protein import into nucleus
Candida albicans SC5314, Gene Ontology annotations

Any process that activates or increases the frequency, rate or extent of movement of proteins from the cytoplasm into the nucleus.

Identifier: GO:0042307
Synonyms: positive regulation of protein import into cell nucleus; positive regulation of protein transport from cytoplasm to nucleus; positive regulation of protein-nucleus import; up regulation of protein import into nucleus; up-regulation of protein import into nucleus; upregulation of protein import into nucleus
Parent terms: is a regulation of protein import into nucleus; is a positive regulation of nucleocytoplasmic transport; is a positive regulation of intracellular protein transport; is a positive regulation of protein localization to nucleus
Regulates: positively regulates protein import into nucleus
Aspect: biological process
Evidence codes: IEA electronic annotation

Genes annotated directly (3):
- RAS1 (Ras family GTPase): acts upstream of or within, IEA
- HOG1 (mitogen-activated protein kinase): acts upstream of or within, IEA
- CDC28 (cyclin-dependent serine/threonine-protein kinase): acts upstream of or within, IEA
